PurR-2
Escherichia coli K-12, iModulonDB, PRECISE 278

Regulator: PurR
Function: Pyrimidine biosynthesis
Category: Amino Acid and Nucleotide Biosynthesis
Method: independent component analysis of RNA-seq profiles; genes with weights of opposite sign move in opposite directions

Genes (10):
- pyrB (aspartate carbamoyltransferase catalytic subunit): weight +0.394
- pyrI (aspartate carbamoyltransferase, PyrI subunit): weight +0.390
- uraA (uracil:H(+) symporter UraA): weight +0.214
- codB (cytosine transporter): weight +0.183
- carB (carbamoyl-phosphate synthetase large subunit): weight +0.156
- carA (carbamoyl-phosphate synthetase small subunit): weight +0.147
- ridA (enamine/imine deaminase, redox-regulated chaperone): weight +0.136
- codA (cytosine/isoguanine deaminase): weight +0.135
- upp (uracil phosphoribosyltransferase): weight +0.116
- pyrD (dihydroorotate dehydrogenase, type 2): weight +0.096
